Posteriorly rotated ear
Homo sapiens, DisGeNET, all sources

UMLS: C0431478
Class: Congenital Abnormality

Score 0.1 to 0.3 (176):
ASCL1, ATRX, BMP2, BRAF, BUB1B, CBL, CDC6, CDC42, CDH11, COL4A1, CPT2, DAG1, DHCR7, DHCR24, ATN1, DVL1, DVL3, ECE1, EDN3, FBN1, FKTN, FGFR1, FHL1, FLNA, FZD2,
GDNF, GNAI3, GPX4, HRAS, HSPG2, KCNH1, KRAS, LRP2, MAB21L1, MGAT2, MITF, MUSK, MVK, MYCN, MYOD1, NF1, NOTCH3, ROR2, NUP88, ORC1, ORC4, PEX1, PLCB4, POLE, PPP1CB,
PTPN11, PYCR1, QARS1, RAF1, RAPSN, DPF2, RET, RPS28, SKI, SNRPB, SOX4, SOX5, SOX11, MAP3K7, TBCE, TCF20, TFAP2A, TTPA, KDM6A, WNT5A, YY1, KAT6A, SHOC2, KMT2D, LZTR1,
USP9X, RBM10, TRRAP, CDC45, OFD1, PPM1D, PEX3, AP3B1, CDK10, CDK13, MBTPS1, MPDZ, CCNK, SYNGAP1, HERC1, PHOX2B, LARGE1, PLAA, TMEM94, RUSC2, HUWE1, GPC6, CD96, SF3B4, RXYLT1,
COG5, POMT1, SIX2, SRCAP, MAPRE2, TLK2, B4GAT1, POLR3A, MRAS, PUF60, POGZ, CLASP1, SPECC1L, EXOSC2, KAT6B, PIGN, ORC6, RAB3GAP2, C2CD3, TCTN3, POMT2, SLC25A24, NSDHL, GMNN, WAC,
TMCO1, BCOR, PPP2R3C, PHIP, ASXL2, POMGNT1, CHD7, PIGV, PEX26, FRMD4A, TMEM165, SMG9, MRPS22, FAM20C, ARID1B, PIEZO2, SMOC1, XYLT2, NXN, BCL11B, TMEM237, CPLANE1, FKRP, TBL1XR1, ALG9,
UBA5, FBXO11, ASXL3, CDT1, MED25, ITCH, BLTP1, POMK, POMGNT2, PIGS, CHST14, DIS3L2, AMER1, B3GLCT, B3GALNT2, ESCO2, ADAMTS18, ASXL1, TAPT1, TUBB, EBF3, UNC80, DOK7, CRPPA, RNU4ATAC,
NPHP3-ACAD11
